# trigeminal nerve morphogenesis

Organism: Mus musculus
Source: Gene Ontology annotations
Aspect: biological process
Evidence codes: IMP mutant phenotype

The process in which the anatomical structure of the trigeminal nerve is generated and organized. The trigeminal nerve is composed of three large branches. They are the ophthalmic (V1, sensory), maxillary (V2, sensory) and mandibular (V3, motor and sensory) branches. The sensory ophthalmic branch travels through the superior orbital fissure and passes through the orbit to reach the skin of the forehead and top of the head. The maxillary nerve contains sensory branches that reach the pterygopalatine fossa via the inferior orbital fissure (face, cheek and upper teeth) and pterygopalatine canal (soft and hard palate, nasal cavity and pharynx). The motor part of the mandibular branch is distributed to the muscles of mastication, the mylohyoid muscle and the anterior belly of the digastric. The mandibular nerve also innervates the tensor veli palatini and tensor tympani muscles. The sensory part of the mandibular nerve is composed of branches that carry general sensory information from the mucous membranes of the mouth and cheek, anterior two-thirds of the tongue, lower teeth, skin of the lower jaw, side of the head and scalp and meninges of the anterior and middle cranial fossae.

Genes annotated directly (2):
- Nrp1 (neuropilin 1): acts upstream of or within, IMP PMID:15814794
- Plxna4 (plexin A4): acts upstream of or within, IMP PMID:15814794

Further genes annotated to more specific terms (3):
- Plxna3 (plexin A3)
- Sema3a (sema domain, immunoglobulin domain (Ig), short basic domain, secreted, (semaphorin) 3A)
- Sema3f (sema domain, immunoglobulin domain (Ig), short basic domain, secreted, (semaphorin) 3F)

Identifier: GO:0021636
Parent terms: is a cranial nerve morphogenesis; part of trigeminal nerve development
Child terms with annotated genes: trigeminal nerve structural organization (5)
